GO term: signaling receptor activator activity
Species: Danio rerio
Database: Gene Ontology annotations
Description: The function of interacting (directly or indirectly) with receptors such that the proportion of receptors in the active form is increased.
Identifier: GO:0030546
Synonyms: signalling receptor activator activity
Parent terms: is a signaling receptor regulator activity; is a molecular function activator activity
Child terms with annotated genes: receptor ligand activity (248)
Aspect: molecular function
Evidence codes: IEA electronic annotation

Genes annotated directly (1):
- agrn (agrin): enables, IEA

Further genes annotated to more specific terms (248):
cxcl11.8, cxcl11.1, calca, ccl25b, nrg3a, tgfa, gal, igf3, tgfb1b, pdgfc, si:dkey-92i15.4, sema4f, tnfsf14b, bmp7b, ccl34b.8, gdf5, nbl1, ccl38.1, wnt5b, cxcl11.3, vegfba, wnt7ab, hhla2b.1, metrn, alkal2b,
wnt4, tgfb5, il20, rabep1, csf3a, tnfb, mmrn2a, vgf, si:ch73-226l13.2, il17d, epoa, angptl8, insl5b, nrtn, gdnfb, gdf3, wnt10a, efna5b, ccl33.3, il10, pgfb, smtlb, tafa4a, osgin2, pdgfd,
ccl32b.3, ccl20l, c1qtnf2, si:dkey-49n23.1, si:dkey-175g6.2, sema3ab, cart3, tafa3a, sema6cb, nppb, epob, sst6.1, wnt16, izumo1, ccl39.2, fgf12b, cxcl11.6, ccl19a.2, lepa, pyya, fgf8b, trh, wnt8a, pomcb, igldcp,
ccl33.2, lhb, btc, dhh, ccl39.6, il1b, wnt2, si:dkey-192g7.3, pdgfaa, metrnlb, pth2, tafa5a, vegfaa, pth4, sema7a, ifng1r, gdf7, fgf17, tnfsf11, fam3c, tnfsf13, sema4aa, thpo, cxcl8a, fgf8a,
pnoca, pyyb, tgfb3, nmba, wnt7ba, egfl6, nampt1, fgf13a, sst1.1, pdgfbb, ccka, sema3c, gcgb, cxcl18a.1, sema6d, vegfab, sema4d, emilin1a, vip, ccl36.1, cxcl11.4, il16, gdf10b, ttr, gdnfa,
cntf, fgf12a, agrp, sema4e, hamp, nppc, cart1, spx, insb, zmp:0000001127, gphb5, cd40lg, cxcl11.7, artna, wnt11f2, odam, fgf3, si:ch211-202p1.5, muc5.2, apln, il17a/f2, stc2b, ntf3, ccl38a.4, gdf6b,
ccl38a.3, sst1.2, gall, ngfa, prlh2, hhla2a.1, sema3d, fgf11b, gnrh3, nampt2, gcga, metrnla, clcf1, rabep2, sema5ba, kazald3, ntf4, epgn, vtcn1, admp, c1qtnf9, sema3aa, lepb, wnt1, bmp8a,
ccl25a, si:dkeyp-77h1.4, nrg1, jag1a, adma, admb, cd276, ccl34b.4, bmp10l, gdf15, si:ch211-191i18.4, nts, ccl19b, ndp, fshb, si:dkey-15j16.3, wnt6b, edn2, fgf13b, sema5a, wnt10b, si:ch211-158d24.4, sst5, ucn1, sst6.2,
pgfa, sema3e, sema4gb, il17a/f1, grem1b, ccl27a, igf1, sema3b, si:ch1073-184j22.1, c1qtnf12, tafa3b, ngfb, ifnu, il11a, il17c, adm2b, alkal1, ccl20a.4, sema4ab, spaw, ccl34b.1, rln3b, ins, vipb, npy,
inha, cxcl8b.1, si:ch211-113g11.6, oxt, grp, cxcl-c13b, cxl34c, nppa, fgf16, ccl38a.5, gdf10a, apela, hhla2b.2, pdgfba, wnt6a, penka, mstnb, il11b, fgf19, fgf1a, cxcl13, gdf2, gdf6a
